# MICALCL

Organism: Homo sapiens
Source: miEAA, miRTarBase mature

microRNAs (6):
hsa-miR-4776-3p, hsa-miR-4659b-5p, hsa-miR-4659a-5p, hsa-miR-505-3p, hsa-miR-5590-5p, hsa-miR-129-5p
